Pathway: BIOCARTA_CALCINEURIN_PATHWAY
Species: Rattus norvegicus
Database: MSigDB C2, Enrichment Map gene sets
Note: members projected from human orthologs

Genes (13):
- Cdkn1a (cyclin-dependent kinase inhibitor 1A)
- Gnaq (G protein subunit alpha q)
- Nfatc2 (nuclear factor of activated T-cells 2)
- Nfatc3 (nuclear factor of activated T-cells 3)
- Nfatc4 (nuclear factor of activated T-cells 4)
- Plcg1 (phospholipase C, gamma 1)
- Ppp3ca (protein phosphatase 3 catalytic subunit alpha)
- Ppp3cb (protein phosphatase 3 catalytic subunit beta)
- Ppp3cc (protein phosphatase 3 catalytic subunit gamma)
- Prkca (protein kinase C, alpha)
- Prkcb (protein kinase C, beta)
- Sp1 (Sp1 transcription factor)
- Sp3 (Sp3 transcription factor)
